forebrain radial glial cell differentiation
Rattus norvegicus, Gene Ontology annotations

The process in which neuroepithelial cells of the neural tube give rise to radial glial cells, specialized bipotential progenitors cells of the forebrain. Differentiation includes the processes involved in commitment of a cell to a specific fate.

Identifier: GO:0021861
Synonyms: radial glial cell differentiation in forebrain
Parent terms: is a radial glial cell differentiation; part of forebrain generation of neurons
Aspect: biological process
Evidence codes: IDA direct assay; IEA electronic annotation; ISO sequence orthology

Genes annotated directly (5):
- Hes1 (hes family bHLH transcription factor 1): involved in, IDA PMID:11399758
- Hes5 (hes family bHLH transcription factor 5): involved in, IDA PMID:11399758
- Mettl14 (methyltransferase 14, N6-adenosine-methyltransferase non-catalytic subunit): involved in, IEA; ISO
- Mettl3 (methyltransferase 3, N6-adenosine-methyltransferase complex catalytic subunit): involved in, ISO
- Nfix (nuclear factor I X): involved in, ISO

Genes annotated directly: acts upstream of or within, ISO (4):
Lrp6, Lef1, Rhoa, Gli3
